SIM2 (Homo sapiens): relations recorded in curated interaction databases

SIM2 interacts with AARSD1 (IntAct) [PMID 25036637]; ADCY1 (BIND) [PMID 11782478]; ADD3 (IntAct) [PMID 35914814]; AIP (IntAct) [PMID 25036637]; ARHGEF5 (BIND) [PMID 11782478]; ARIH1 (BioGRID) [PMID 15963499]; ARNT (BioGRID/HPRD) [PMID 9020169, 9271372, 11782478, 14701734, 27472814, 27684187 and 1 more]; ARNT2 (IntAct/BioGRID) [PMID 14701734, 27472814, 28514442, 33961781]; ASNS (BIND) [PMID 11782478]; ATM (BioGRID) [PMID 30531838]; BAG2 (IntAct) [PMID 25036637]; BAG4 (IntAct) [PMID 25036637]; BRCA1 (BioGRID) [PMID 30531838]; CACYBP (IntAct) [PMID 25036637]; CAV1 (BIND) [PMID 11782478]; CAV2 (BIND) [PMID 11782478]; CDK14 (BIND) [PMID 11782478]; CIC (BioGRID) [PMID 29844126]; CLDN12 (BIND) [PMID 11782478]; CNOT4 (BIND) [PMID 11782478]; CNTNAP2 (BIND) [PMID 11782478]; DNAJB4 (BioGRID) [PMID 33961781]; ELN (BIND) [PMID 11782478]; EPAS1 (BIND) [PMID 11782478]; EPS15L1 (IntAct) [PMID 35914814].
SIM2 interacts with ERVW-1 (BIND) [PMID 11782478]; FKBP5 (IntAct) [PMID 25036637]; FKBPL (IntAct) [PMID 25036637]; FOXN1 (IntAct/BioGRID) [PMID 25609649]; FOXR2 (IntAct/BioGRID) [PMID 26186194, 28514442, 33961781]; FZD1 (BIND) [PMID 11782478]; GALNT11 (BIND) [PMID 11782478]; GCC1 (BIND) [PMID 11782478]; HIPK2 (BIND) [PMID 11782478]; HOXA1 (BIND) [PMID 11782478]; HOXA10 (BIND) [PMID 11782478]; HOXA11 (BIND) [PMID 11782478]; HOXA13 (BIND) [PMID 11782478]; HOXA3 (BIND) [PMID 11782478]; HOXA5 (BIND) [PMID 11782478]; HOXA6 (BIND) [PMID 11782478]; HOXA7 (BIND) [PMID 11782478]; HOXA9 (BIND) [PMID 11782478]; HSP90AA1 (BioGRID) [PMID 22939624]; HSP90AB1 (IntAct) [PMID 22939624]; HSPA8 (BioGRID) [PMID 33961781]; HSPB1 (IntAct) [PMID 25036637]; LRRC17 (BIND) [PMID 11782478]; LSM5 (BIND) [PMID 11782478]; MAD2L2 (BioGRID) [PMID 22660985].
SIM2 interacts with MAGED1 (BioGRID) [PMID 27472814]; MATR3 (BioGRID) [PMID 27472814]; MDFIC (BIND) [PMID 11782478]; MDH2 (BIND) [PMID 11782478]; MET (BIND) [PMID 11782478]; METTL2B (BIND) [PMID 11782478]; MLF1 (IntAct) [PMID 25036637]; MLF2 (IntAct) [PMID 25036637]; NPY (BIND) [PMID 11782478]; NUDC (IntAct) [PMID 25036637]; NUDCD3 (IntAct) [PMID 25036637]; PAX6 (IntAct) [PMID 35914814]; PCLO (BIND) [PMID 11782478]; PEG10 (BIND) [PMID 11782478]; PKD1L1 (BIND) [PMID 11782478]; PMS2 (BIND) [PMID 11782478]; POT1 (BIND) [PMID 11782478]; PPIA (BIND) [PMID 11782478]; PPP5C (IntAct) [PMID 35914814]; PREX1 (IntAct) [PMID 35914814]; PRKN (IntAct/BioGRID/HPRD) [PMID 15963499, 32814053]; PSMD2 (IntAct) [PMID 25036637]; PTGES3 (IntAct) [PMID 25036637, 35914814]; PTGES3L-AARSD1 (IntAct) [PMID 25036637]; RIGI (BioGRID) [PMID 32513696].
SIM2 interacts with SCIN (BIND) [PMID 11782478]; SERPINE1 (BIND) [PMID 11782478]; SGTA (IntAct) [PMID 25036637]; ST7 (BIND) [PMID 11782478]; STEAP2 (BIND) [PMID 11782478]; STIP1 (IntAct) [PMID 25036637]; STUB1 (IntAct) [PMID 25036637]; STYXL1 (BIND) [PMID 11782478]; SUGT1 (IntAct) [PMID 25036637]; TBXAS1 (BIND) [PMID 11782478]; TES (BIND) [PMID 11782478]; TRRAP (BIND) [PMID 11782478]; TTC1 (IntAct) [PMID 25036637]; VGF (BIND) [PMID 11782478].